Set: High anterior hairline
Species: Homo sapiens
Database: Enrichr library DisGeNET
Set type: genes associated with a disease
Resource: https://www.disgenet.org

Genes (14):
- THOC6 (THO complex subunit 6)
- TBL1XR1 (TBL1X/Y related 1)
- LETM1 (leucine zipper and EF-hand containing transmembrane protein 1)
- NSD2 (nuclear receptor binding SET domain protein 2)
- DLX4 (distal-less homeobox 4)
- SIN3A (SIN3 transcription regulator family member A)
- WNT4 (Wnt family member 4)
- SOS1 (SOS Ras/Rac guanine nucleotide exchange factor 1)
- NSD1 (nuclear receptor binding SET domain protein 1)
- IFIH1 (interferon induced with helicase C domain 1)
- FGD1 (FYVE, RhoGEF and PH domain containing 1)
- SETD2 (SET domain containing 2, histone lysine methyltransferase)
- MEIS2 (Meis homeobox 2)
- NELFA (negative elongation factor complex member A)
